TG(18:1(9Z)/22:4(7Z,10Z,13Z,16Z)/20:5(5Z,8Z,11Z,14Z,17Z))
Homo sapiens, Harmonizome dataset HMDB Metabolites of Enzymes

Link: http://www.hmdb.ca/metabolites/HMDB50137
Set type: metabolite
Association: protein-metabolite associations by manual literature curation
Measurement: association by literature curation

Genes (34):
- APOA1 (apolipoprotein A1)
- APOA4 (apolipoprotein A4)
- APOA5 (apolipoprotein A5)
- APOB (apolipoprotein B)
- APOC3 (apolipoprotein C3)
- APOE (apolipoprotein E)
- CD36 (CD36 molecule (CD36 blood group))
- CEL (carboxyl ester lipase)
- CES1 (carboxylesterase 1)
- CETP (cholesteryl ester transfer protein)
- CPT1A (carnitine palmitoyltransferase 1A)
- CPT1B (carnitine palmitoyltransferase 1B)
- CPT2 (carnitine palmitoyltransferase 2)
- DGAT1 (diacylglycerol O-acyltransferase 1)
- DGAT2 (diacylglycerol O-acyltransferase 2)
- LIPA (lipase A, lysosomal acid type)
- LIPC (lipase C, hepatic type)
- LIPE (lipase E, hormone sensitive type)
- LIPF (lipase F, gastric type)
- LIPG (lipase G, endothelial type)
- LPL (lipoprotein lipase)
- MGLL (monoglyceride lipase)
- MOGAT1 (monoacylglycerol O-acyltransferase 1)
- MOGAT2 (monoacylglycerol O-acyltransferase 2)
- MOGAT3 (monoacylglycerol O-acyltransferase 3)
- MTTP (microsomal triglyceride transfer protein)
- P4HB (prolyl 4-hydroxylase subunit beta)
- PLB1 (phospholipase B1)
- PNLIP (pancreatic lipase)
- PNLIPRP1 (pancreatic lipase related protein 1)
- PNLIPRP2 (pancreatic lipase related protein 2 (gene/pseudogene))
- PNPLA3 (patatin like domain 3, 1-acylglycerol-3-phosphate O-acyltransferase)
- PNPLA4 (patatin like domain 4, phospholipase and triacylglycerol lipase)
- SLC27A1 (solute carrier family 27 member 1)
